# NKX2-8 (NK2 homeobox 8)

Organism: Homo sapiens
Source: GTRD 20.06
Method: at least one ChIP-seq meta-cluster of the factor in the promoter, -1000 to +100 bp from the transcription start site

Bound genes (47):
- R3HDML-AS1 (R3HDML antisense RNA 1)
- CDCA7L (cell division cycle associated 7 like)
- DNAJA4 (DnaJ heat shock protein family (Hsp40) member A4)
- GPRIN2 (G protein regulated inducer of neurite outgrowth 2)
- AC005256.1
- ENSG00000120709
- ENSG00000276388
- RPL10P15 (ribosomal protein L10 pseudogene 15)
- KDM5A (lysine demethylase 5A)
- YWHAZ (tyrosine 3-monooxygenase/tryptophan 5-monooxygenase activation protein zeta)
- SRI (sorcin)
- CCDC77 (coiled-coil domain containing 77)
- PPP5D1P (PPP5 tetratricopeptide repeat domain containing 1, pseudogene)
- DGAT2-DT (DGAT2 divergent transcript)
- AHNAK (AHNAK nucleoprotein)
- EWSR1 (EWS RNA binding protein 1)
- HNF4A (hepatocyte nuclear factor 4 alpha)
- COL4A4 (collagen type IV alpha 4 chain)
- COL4A3 (collagen type IV alpha 3 chain)
- AP001363.2
- NDUFB1 (NADH:ubiquinone oxidoreductase subunit B1)
- RHBDD3 (rhomboid domain containing 3)
- ITGB1BP1 (integrin subunit beta 1 binding protein 1)
- RBPJL (recombination signal binding protein for immunoglobulin kappa J region like)
- ANXA2 (annexin A2)
- DGAT2 (diacylglycerol O-acyltransferase 2)
- LINC01342 (long independently transcribed non-coding RNA 1342)
- TAFA2 (TAFA chemokine like family member 2)
- AC093503.1
- CPSF3 (cleavage and polyadenylation specific factor 3)
- FBXL12 (F-box and leucine rich repeat protein 12)
- SYNC (syncoilin, intermediate filament protein)
- MDGA1 (MAM domain containing glycosylphosphatidylinositol anchor 1)
- ATG101 (autophagy related 101)
- AL451085.1
- MYL12B (myosin light chain 12B)
- WASF2 (WASP family member 2)
- USP15 (ubiquitin specific peptidase 15)
- FBXO33 (F-box protein 33)
- TC2N (tandem C2 domains, nuclear)
- CALM3 (calmodulin 3)
- RNF38 (ring finger protein 38)
- MYCBP2-AS1 (MYCBP2 antisense RNA 1)
- DNAJA4-DT (DNAJA4 divergent transcript)
- MYL12-AS1 (MYL12A and MYL12B antisense RNA 1)
- LOC124900430 (small nucleolar RNA SNORA70)
- CPSF2 (cleavage and polyadenylation specific factor 2)
